Organism: Rattus norvegicus
Source: NCI-Nature Pathway Interaction Database, Enrichment Map gene sets
Note: members projected from human orthologs

Genes (16):
- Gga3 (golgi associated, gamma adaptin ear containing, ARF binding protein 3)
- Arfip2 (ARF interacting protein 2)
- Arfgap1 (ARF GTPase activating protein 1)
- Cd4 (Cd4 molecule)
- Ap2m1 (adaptor related protein complex 2 subunit mu 1)
- Gbf1 (golgi brefeldin A resistant guanine nucleotide exchange factor 1)
- Asap1 (ArfGAP with SH3 domain, ankyrin repeat and PH domain 1)
- Cltb (clathrin, light chain B)
- Kdelr1 (KDEL endoplasmic reticulum protein retention receptor 1)
- Uso1 (USO1 vesicle transport factor)
- Clta (clathrin, light chain A)
- Pld2 (phospholipase D2)
- Arf1 (ARF GTPase 1)
- Rac1 (Rac family small GTPase 1)
- Cyth2 (cytohesin 2)
- Gosr2 (golgi SNAP receptor complex member 2)

Pathway: Arf1 pathway
